Organism: Drosophila melanogaster
Source: Alliance of Genome Resources disease annotations
Evidence codes: IEA electronic annotation

Associated genes (1):
- Hyls1 (Hyls1 centriolar and ciliogenesis associated): implicated via orthology, IEA based on HYLS1 (Hsa)

Disease: hydrolethalus syndrome 1
A hydrolethalus syndrome that has material basis in homozygous or compound heterozygous mutation in the HYLS1 gene on chromosome 11q24.2.
Identifier: DOID:0111355
Synonyms: HLS1; HYLS1-RELATED CONDITION
Parent terms: is a hydrolethalus syndrome
